Compound: PHA-793887
Species: Homo sapiens
Database: DSigDB
Evidence: kinase inhibitor profiling, LINCS panel

Targets (55):
- MAPK7 (mitogen-activated protein kinase 7): 0.7% of control activity at 10uM
- PAK4 (p21 (RAC1) activated kinase 4): 5.4% of control activity at 10uM
- CDK15 (cyclin dependent kinase 15): 3.4% of control activity at 10uM
- PRKD3 (protein kinase D3): 11.0% of control activity at 10uM
- STK26 (serine/threonine kinase 26): 5.4% of control activity at 10uM
- PRKD1 (protein kinase D1): 2.4% of control activity at 10uM
- MAP2K3 (mitogen-activated protein kinase kinase 3): 12.0% of control activity at 10uM
- MAK (male germ cell associated kinase): 10.0% of control activity at 10uM
- CDK2 (cyclin dependent kinase 2): 0.4% of control activity at 10uM
- CDK18 (cyclin dependent kinase 18): 0.5% of control activity at 10uM
- ULK2 (unc-51 like autophagy activating kinase 2): 1.8% of control activity at 10uM
- PRKD2 (protein kinase D2): 1.1% of control activity at 10uM
- CLK3 (CDC like kinase 3): 4.2% of control activity at 10uM
- RPS6KA3 (ribosomal protein S6 kinase A3): 11.0% of control activity at 10uM
- DYRK1B (dual specificity tyrosine phosphorylation regulated kinase 1B): 2.2% of control activity at 10uM
- CDK17 (cyclin dependent kinase 17): 1.1% of control activity at 10uM
- CDKL5 (cyclin dependent kinase like 5): 0.1% of control activity at 10uM
- PAK5 (p21 (RAC1) activated kinase 5): 2.8% of control activity at 10uM
- GSK3A (glycogen synthase kinase 3 alpha): 1.0% of control activity at 10uM
- CDK7 (cyclin dependent kinase 7): 0.5% of control activity at 10uM
- PHKG1 (phosphorylase kinase catalytic subunit gamma 1): 10.0% of control activity at 10uM
- STK25 (serine/threonine kinase 25): 12.0% of control activity at 10uM
- MAPK3 (mitogen-activated protein kinase 3): 11.0% of control activity at 10uM
- ULK1 (unc-51 like autophagy activating kinase 1): 0.7% of control activity at 10uM
- CDKL2 (cyclin dependent kinase like 2): 3.2% of control activity at 10uM
- PAK6 (p21 (RAC1) activated kinase 6): 5.7% of control activity at 10uM
- CILK1 (ciliogenesis associated kinase 1): 0.6% of control activity at 10uM
- DCLK3 (doublecortin like kinase 3): 6.2% of control activity at 10uM
- CDK5 (cyclin dependent kinase 5): 1.9% of control activity at 10uM
- RPS6KA6 (ribosomal protein S6 kinase A6): 9.8% of control activity at 10uM
- DCLK2 (doublecortin like kinase 2): 4.3% of control activity at 10uM
- CDK3 (cyclin dependent kinase 3): 0.4% of control activity at 10uM
- PHKG2 (phosphorylase kinase catalytic subunit gamma 2): 8.1% of control activity at 10uM
- CLK1 (CDC like kinase 1): 4.2% of control activity at 10uM
- CDK9 (cyclin dependent kinase 9): 4.7% of control activity at 10uM
- GSK3B (glycogen synthase kinase 3 beta): 0.3% of control activity at 10uM
- CLK2 (CDC like kinase 2): 2.6% of control activity at 10uM
- PRKCE (protein kinase C epsilon): 9.6% of control activity at 10uM
- PRKCQ (protein kinase C theta): 8.2% of control activity at 10uM
- CDK16 (cyclin dependent kinase 16): 0.2% of control activity at 10uM
- TAOK1 (TAO kinase 1): 9.0% of control activity at 10uM
- GRK1 (G protein-coupled receptor kinase 1): 13.0% of control activity at 10uM
- CDKL3 (cyclin dependent kinase like 3): 10.0% of control activity at 10uM
- GRK7 (G protein-coupled receptor kinase 7): 14.0% of control activity at 10uM
- MAPK15 (mitogen-activated protein kinase 15): 0.2% of control activity at 10uM
- STK32B (serine/threonine kinase 32B): 12.0% of control activity at 10uM
- CDK14 (cyclin dependent kinase 14): 0.5% of control activity at 10uM
- CLK4 (CDC like kinase 4): 3.8% of control activity at 10uM
- PAK1 (p21 (RAC1) activated kinase 1): 8.9% of control activity at 10uM
- CDK4 (cyclin dependent kinase 4): 3.8% of control activity at 10uM; 0.4% of control activity at 10uM
- STK33 (serine/threonine kinase 33): 15.0% of control activity at 10uM
- CDKL1 (cyclin dependent kinase like 1): 13.0% of control activity at 10uM
- TAOK3 (TAO kinase 3): 13.0% of control activity at 10uM
- DCLK1 (doublecortin like kinase 1): 4.7% of control activity at 10uM
- DYRK1A (dual specificity tyrosine phosphorylation regulated kinase 1A): 11.0% of control activity at 10uM
